GO term: peptidoglycan immune receptor activity
Species: Canis lupus familiaris
Database: Gene Ontology annotations
Description: Combining with a peptidoglycan and transmitting the signal to initiate an innate immune response.
Identifier: GO:0016019
Parent terms: is a pattern recognition receptor activity
Aspect: molecular function
Evidence codes: IBA biological aspect of ancestor; IEA electronic annotation

Genes annotated directly (2):
- PGLYRP1 (peptidoglycan recognition protein 1): enables, IBA; IEA
- PGLYRP2 (peptidoglycan recognition protein 2): enables, IBA; IEA
